# PMC6606589-41467 2019 10756 MOESM5 ESM.xlsx-Oligodendrocyte Down-Index

Organism: Homo sapiens
Source: Enrichr library Rummagene signatures
Set type: gene sets mined from supplementary tables of open-access papers
Resource: https://rummagene.com/

Labelled down (12):
DHFR DHFR2 MT-ATP6 MT-CO2 MT-CO3 MT-CYB MT-ND1 MT-ND2 MT-ND3 MT-ND4 RPL37A RPL37AP8

Study: PMC6606589
